Disease: severe congenital neutropenia 10
Species: Rattus norvegicus
Database: Rat Genome Database disease ontology annotations
Description: A severe congenital neutropenia characterized by infantile onset of neutropenia, which may be associated with bacterial infections, including skin abscesses and that has material basis in compound heterozygous mutation in the SRP68 gene on chromosome 17q25.1.
Identifier: DOID:0061351
Synonyms: Neutropenia, severe congenital, 10, autosomal recessive; SCN10
Parent terms: is a severe congenital neutropenia; is a autosomal recessive disease
Evidence codes: ISO sequence orthology

Genes annotated directly (1):
- Srp68 (signal recognition particle 68): ISO from OMIM
